Organism: Mus musculus
Source: miEAA, miRBase Seed family mature

microRNAs (1):
mmu-miR-7038-5p

microRNA set: GUAGAAG
